Relations of Homo sapiens B3GALT4 in curated interaction databases, through Pathway Commons

B3GALT4 interacts with ABHD12 (BioGRID) [PMID 33961781]; ADAM10 (BioGRID) [PMID 33961781]; ASIC1 (BioGRID) [PMID 33961781]; CACNA2D2 (BioGRID) [PMID 33961781]; CLN3 (BioGRID) [PMID 33961781]; CNPY3 (BioGRID) [PMID 33961781]; CRELD2 (BioGRID) [PMID 33961781]; DAAM1 (IntAct/BioGRID) [PMID 21988832]; DDX19B (IntAct/HPRD) [PMID 16169070]; DYNLL1 (IntAct/BioGRID) [PMID 21900206]; ENTPD2 (BioGRID) [PMID 33961781]; FAM234A (BioGRID) [PMID 33961781]; GGT7 (BioGRID) [PMID 33961781]; GPR107 (BioGRID) [PMID 33961781]; HFE (BioGRID) [PMID 33961781]; HSPA5 (BioGRID) [PMID 33961781]; METTL18 (IntAct/BioGRID) [PMID 21900206]; METTL9 (BioGRID) [PMID 33961781]; MISP (BioGRID) [PMID 33961781]; NOTCH1 (IntAct/BioGRID) [PMID 27229929]; NPC1 (BioGRID) [PMID 33961781]; PLAA (BioGRID) [PMID 33961781]; POM121C (BioGRID) [PMID 33961781]; PRSS8 (BioGRID) [PMID 33961781]; PTDSS2 (BioGRID) [PMID 33961781].
B3GALT4 interacts with RAB29 (BioGRID) [PMID 33961781]; SEZ6L2 (BioGRID) [PMID 33961781]; SIL1 (BioGRID) [PMID 33961781]; SLC39A7 (BioGRID) [PMID 33961781]; TMEM165 (BioGRID) [PMID 33961781]; TMX3 (BioGRID) [PMID 33961781]; TUBA1A (BioGRID) [PMID 33961781].